Set: SS Vs A
Species: Homo sapiens
Database: Enrichr library Enrichr Users Contributed Lists 2020
Set type: gene lists contributed by users
Resource: https://maayanlab.cloud/Enrichr

Genes (546):
ABCA6, ABCB4, ABCC9, ACCSL, ACKR4, ACOXL, ACP5, ACSBG1, ACSL4, ADAM23, ADAM33, ADAMTS1, ADAMTS10, ADAMTS8, ADAMTS9, ADAMTSL2, ADARB1, ADORA1, AFAP1L2, AFF2, AIF1, ALPK3, AMIGO2, ANGPTL1, ANK1,
ANKRD63, ANPEP, ANTXR1, AP5B1, APBB1IP, APOBEC3B, APOBEC3D, APOBEC3F, APOBEC3G, APOBEC3H, APOBR, AQP3, ARG1, ARHGAP11A, ARL11, ARMCX2, ASIC2, ATF3, ATP13A4, ATP1A1, ATP6V0D2, ATP6V1B2, ATP8A1, B3GNT7, BAALC,
BATF, BBS5, BCAP29, BCAT1, BCL2A1, BCL3, BHLHE40, BHLHE41, BIRC3, BMPER, BOC, BPIFB1, C1QTNF5, C2, C2CD4B, C3, C4A, C4B, C4BPA, C4B_2, C5, C5AR1, CACNA1H, CAPG, CARD14,
CCDC3, CCDC8, CCDC88B, CCL18, CCL2, CCL22, CCL3, CCL3L1, CCL3L3, CCL4, CCL4L1, CCL4L2, CCL7, CCNO, CCR1, CD14, CD177, CD274, CD300A, CD300LD, CD300LF, CD302, CD33, CD44, CD53,
CD63, CD68, CDH17, CENPE, CEP78, CFB, CFI, CFTR, CHI3L1, CHIA, CHRDL1, CHST1, CHST3, CIMAP1B, CITED2, CLDN10, CLEC4D, CLEC4E, CLEC5A, CLN3, CMKLR1, CNDP2, CNTN2, COL5A1, COL8A2,
COTL1, CPB2, CPNE5, CSF1, CSF2RB, CSF3R, CSMD1, CST7, CSTB, CTHRC1, CTSB, CTSD, CTSH, CTSK, CTSS, CTSZ, CX3CL1, CXCL1, CXCL11, CXCL17, CXCL2, CXCL3, CXCL5, CXCL6, CXCR2,
CYBA, CYTH4, DAPP1, DDHD1, DGAT2, DGKB, DHRS9, DIAPH3, DPP7, DRAM1, DSC2, DSG3, DTNBP1, DTX3, DUOX1, DUOXA1, DUSP2, DUSP4, ECT2, EGR2, EHF, ELF3, ELF5, EMID1, EMILIN2,
ENDOD1, ENPP3, ENTPD3, EPDR1, EPHA4, EPHX3, ERBB4, ERICH3, ESR1, EVC, FABP4, FABP5, FABP5P3, FAM3B, FANCD2, FBXL7, FCER1G, FCGR2A, FCGR2B, FCGR2C, FCRL1, FCRL2, FCRLB, FERMT3, FETUB,
FGG, FGR, FOXP3, FOXQ1, FSTL4, FZD1, GABRE, GABRR2, GALC, GALNT6, GALNT7, GALR3, GAR1, GAS1, GAS2L3, GCH1, GFER, GIPC3, GJA1, GJB1, GLI2, GLIPR2, GLRX, GMPR, GNA15,
GNAL, GNGT2, GPNMB, GPR65, GRAP, GRAPL, GRN, GSTK1, GSTO1, HAVCR2, HILPDA, HK3, HMGA1, HMGB1, HMOX1, HP, HPR, HS6ST2, HSPB1, ICOS, IDH1, IFI30, IFIT3, IGSF6, IGSF8,
IL1B, IL1R2, IL1RN, IRX5, ITGAM, ITGAX, ITGB8, ITIH1, ITIH4, KCNC4, KCNMB2, KCNN4, KCNQ4, KCNQ5, KCTD15, KCTD4, KLF15, KNG1, LAMP3, LAYN, LBP, LCN2, LCP1, LCP2, LGALS3,
LGMN, LILRA1, LILRA2, LILRA3, LILRA4, LILRA6, LILRB1, LILRB2, LILRB5, LITAF, LPCAT1, LPO, LPXN, LRP8, LRRC25, LSP1, MAB21L3, MACC1, MAMDC2, MAPKAPK3, MBOAT2, MBP, MC2R, MCEMP1, MCM5,
MCOLN2, MEIS3, MEIS3P1, MEIS3P2, MET, MFRP, MFSD11, MFSD12, MICA, MICB, MMP12, MPEG1, MREG, MRPS2, MS4A6A, MS4A6E, MSR1, MT-TL1, MTHFD2, MUC1, MUC20, MUC4, MYLK2, MYO5A, MYO7A,
MZF1, NABP1, NAPSA, NCEH1, NCF1, NCF1B, NCF1C, NCF2, NCF4, NDC80, NEFH, NFAM1, NKPD1, NKX2-1, NOG, NOP2, NOTCH3, NOX4, NOXO1, NPC2, NPL, NPR3, NR4A3, NRG2, NSG1,
OLR1, ORM1, ORM2, OSBPL8, OSCAR, OSM, P2RX1, P2RY2, PARD6G, PARVG, PCBP3, PCDH9, PCYOX1, PDGFRB, PDLIM3, PDZK1IP1, PEAR1, PER1, PHLDA1, PHYHD1, PIGR, PIM1, PIP5K1B, PKIB, PLA2G1B,
PLA2G4E, PLA2G7, PLAC9, PLAUR, PLBD1, PLCB2, PLD3, PLEKHG5, PLET1, PLK3, PLP2, PPP1R14A, PRAM1, PRCP, PRDX5, PRG4, PRKAR1B, PROX1, PRSS22, PSTPIP1, PTAFR, PTCD1, PTPN7, PTX3, QSOX1,
RAB27A, RAB7B, RAP1GAP, RARB, RASGRF1, RASSF4, RCCD1, RCL1, RGS1, RGS9, RHBDF2, RHBDL2, RHOBTB3, RMDN2, RNASET2, RSPO3, S100A11, S100A14, S100A8, S100A9, SAAL1, SCIMP, SCN10A, SEL1L3, SELE,
SELPLG, SEMA4A, SERPINB8, SERPINE1, SERPINE2, SFTPA1, SFTPA2, SFTPD, SFXN1, SGMS2, SH2B2, SH3GLB2, SH3PXD2B, SIGLEC1, SIGLEC14, SIGLEC24P, SIGLEC5, SIGLEC6, SIGLECL1, SLAMF8, SLAMF9, SLC13A2, SLC16A1, SLC16A11, SLC16A14,
SLC16A3, SLC16A6, SLC17A9, SLC23A1, SLC25A43, SLC26A4, SLC2A1, SLC35D4, SLC37A2, SLC41A2, SLC47A1, SLC47A2, SLC4A5, SLC6A12, SLC6A14, SLC6A2, SLC6A20, SLC7A1, SLC7A10, SLC7A11, SLC7A5, SLC7A7, SLC7A8, SLC9A9, SLIT2,
SMPDL3A, SMPDL3B, SMTNL2, SNAP91, SNX20, SOD2, SOWAHC, SP6, SPHKAP, SPI1, SPON2, SPP1, SRXN1, STEAP3, SUCLG1, SUSD1, TAF5L, TBC1D9, TC2N, TF, TGFB1, TGFBR1, TGOLN2, TIAM1, TIPE2,
TLR2, TLR5, TM4SF19, TMEM119, TMEM132C, TMEM144, TMEM163, TMEM167B, TMEM171, TMEM252, TMEM45B, TMEM59L, TMEM72, TMPRSS4, TMPRSS9, TNFAIP2, TNFRSF11A, TNFRSF12A, TNFSF13, TNN, TPRN, TREM1, TRIB1, TRIB3, TRIL,
TRIM72, TRPM5, TSC22D3, TSPAN11, TSTD3P, TTC9, TTYH2, TUBA1C, TYROBP, VAV1, VEGFC, VIM, VMP1, VTN, WDFY4, WDR86, WFDC1, ZC3H12A, ZFAND2A, ZMYND10, ZNF750
